Stomach_Zhao09_324genes
Homo sapiens, GeneSigDB

Supporting Information Table 2. Up-regulated genes comparing malignant and premalignant lesions

Tissue: Stomach
Study organism: Human
Platform: affy_U133Plus2
Source paper: PMID 19306436, TableS2a1

Genes (317):
ABI2 AC093616.4 ACTN1 ADAM12 ADAMTS2 ADAMTS6 ADAMTS9 ADGRF5 AGO2 AJUBA ANKLE2 ANLN ANOS1 ANTXR1 ANXA9 APMAP APOC1 ASAH1 ASAP1 ASPN ATAD2 ATP11A ATP6AP2 ATP6V1C1 BGN
BPNT2 CALD1 CALU CBX1 CCN4 CCR1 CD44 CD47 CDC25B CDH11 CDK2AP1 CEBPB CELF1 CEMIP CENPF CENPI CENPL CENPQ CEP170P1 CETN2 CFB CHEK1 CHI3L1 CHN1 CIP2A
CKAP2L CKAP5 CKLF-CMTM1 CLDN1 CLEC11A COL10A1 COL11A1 COL12A1 COL18A1 COL1A1 COL1A2 COL3A1 COL4A1 COL4A2 COL5A1 COL5A2 COL6A3 COL7A1 COL8A1 CPNE1 CRISPLD1 CSE1L CSGALNACT2 CST2 CST4
CTHRC1 CTSB CTSC CTSL CXCL1 CXCL6 CXCL8 DACT1 DDX27 DIO2 DLG5 DNMT3B DPY19L4 DRAM1 DSCC1 DTL E2F3 ECT2 EDNRA ENC1 ESM1 ETV4 F2R F2RL2 FADS1
FANCI FAP FARP1 FCGR1A FJX1 FMNL2 FN1 FNDC1 FNDC3B FSTL1 FZD2 GGH GJC1 GLA GPNMB GPX8 GRN GUCY1A1 HEATR1 HECW2 HIF1A HMCN1 HOMER1 HOXB3 HOXC10
HOXC6 HS2ST1 HS3ST3A1 IDS IFT52 IGF2BP3 IGFBP3 IGFBP7 IGSF6 IKBIP IL13RA2 INCENP INHBA IPO9 ISLR ITGB1 ITGBL1 JAG2 KB-1183D5.9 KCTD20 KDR KIAA1755 KIF14 KIF4A KIRREL1
KLHL23 LAMA5 LAPTM4B LEF1 LIMS1 LOXL2 LPCAT1 LRP8 LTBP2 LUM LY6E MAGEA3 MAP3K4 MATN3 MCM10 MCM2 MDC1 MEMO1 MFAP2 MFHAS1 MMP11 MMP3 MMP7 MORC2 MOXD1
MRE11 MSANTD3 MTHFD1L MYO1B NEMP1 NID2 NNMT NOP56 NOTCH1 NOTCH3 NOX4 NPL NT5DC2 NTM NUAK1 NUDCD1 NUF2 NUP155 NUP43 OGFRL1 OLR1 OSGIN2 OSMR OXTR P3H1
P3H4 PABPC1L PACC1 PCDH17 PDLIM7 PDPN PFDN4 PFN2 PKDCC PLA2G7 PLAU PLK2 PLSCR1 PLXDC1 PLXDC2 PLXNA1 PMEPA1 PODXL POFUT4 POGLUT2 PPFIA1 PRC1 PRR5L PRRX1 PTPRG
PUS7 PXDN RAB23 RAB29 RAB31 RAE1 RAI14 RARRES1 RCN2 RECQL RFC4 RIPK2 ROBO1 RP5-1116C7.1 RRAGD RSRC1 RUNX1 SACK1D SART3 SDS SELE SEPTIN11 SERPINH1 SFRP4 SHISA2
SIX4 SLC38A6 SLC39A10 SLC43A3 SLCO3A1 SMC4 SNAPC1 SNX10 SOD2 SOX12 SPARC SPC25 SPOCK1 SPON2 SPP1 SPSB1 SRPX2 SSH1 STIL STK3 SULF1 SULF2 TAF1B TAFA5 TDO2
TEAD4 TGFB2 TGFBI TGIF2 TGM2 THBS2 THBS4 THY1 TIMP1 TMEM158 TMEM185B TMEM237 TNFAIP6 TNFSF11 TOP2A TPD52L2 TPX2 TREM2 TRIB3 TRIO TRIP13 TTI1 UBE2C UBE2D1 UBE2W
UBFD1 ULBP2 URI1 USP31 UTP18 UTP20 UTP25 VASH1 VCAN VGLL1 WDHD1 WNT5A WWTR1 YEATS2 ZEB1 ZGRF1 ZNF281
